Organism: Mus musculus
Source: Gene Ontology annotations
Aspect: biological process
Evidence codes: IEA electronic annotation; IMP mutant phenotype; ISS sequence or structural similarity

Genes annotated directly (2):
- Abcc3 (ATP-binding cassette, sub-family C member 3): involved in, IEA
- Abcc2 (ATP-binding cassette, sub-family C member 2): acts upstream of or within, IMP (occurs in urine; has input ATP) PMID:22034653; IMP (occurs in bile) PMID:22034653; ISS (occurs in urine; has input ATP) PMID:22034653

GO term: glucuronoside transport
The directed movement of glucuronosides into, out of or within a cell, or between cells, by means of some agent such as a transporter or pore. Glucuronosides are any compound formed by combination of glycosidic linkage of a hydroxy compound (e.g. an alcohol or a saccharide) with the anomeric carbon atom of glucuronate.
Identifier: GO:0015779
Synonyms: glucuronide transport
Parent terms: is a glycoside transport
